Organism: Homo sapiens
Source: miEAA, NPInter mature

microRNAs (52):
hsa-miR-93-3p hsa-miR-502-3p hsa-miR-135b-3p hsa-miR-20b-3p hsa-miR-151a-3p hsa-miR-664a-3p hsa-miR-944 hsa-miR-145-3p hsa-miR-519d-3p hsa-miR-539-5p hsa-miR-130a-3p hsa-miR-5195-3p hsa-miR-375-3p hsa-miR-501-3p hsa-miR-568 hsa-miR-23c hsa-miR-190a-5p hsa-miR-3201 hsa-miR-20a-3p hsa-miR-338-3p hsa-miR-106b-3p hsa-miR-33b-3p hsa-miR-3132 hsa-miR-23b-3p hsa-miR-190b-5p
hsa-miR-651-5p hsa-miR-4289 hsa-miR-27a-3p hsa-miR-1246 hsa-miR-892a hsa-miR-23a-3p hsa-miR-890 hsa-miR-2114-3p hsa-miR-769-3p hsa-miR-135a-5p hsa-miR-526b-3p hsa-miR-106a-3p hsa-miR-485-3p hsa-miR-6884-5p hsa-miR-21-3p hsa-miR-575 hsa-miR-17-3p hsa-miR-181b-3p hsa-miR-29b-2-5p hsa-miR-590-3p hsa-miR-154-3p hsa-miR-33a-3p hsa-miR-509-3p hsa-miR-27b-3p hsa-miR-382-3p
hsa-miR-144-3p hsa-miR-1185-5p

microRNA set: LRRTM2
